Organism: Xenopus tropicalis
Source: Alliance of Genome Resources disease annotations
Evidence codes: IEA electronic annotation

Associated genes (33):
- crygdl.22 (crystallin gamma D like gene 22): implicated via orthology, IEA based on CRYGD (Hsa), Crygd (Mmu)
- LOC116412116 (gamma-crystallin-1-like): implicated via orthology, IEA based on CRYGD (Hsa), Crygd (Mmu)
- crygdl.37 (crystallin gamma D like gene 37): implicated via orthology, IEA based on CRYGD (Hsa), Crygd (Mmu)
- crygdl.12 (crystallin gamma D like gene 12): implicated via orthology, IEA based on CRYGD (Hsa), Crygd (Mmu)
- crygdl.34 (crystallin gamma D like gene 34): implicated via orthology, IEA based on CRYGD (Hsa), Crygd (Mmu)
- crygdl.43 (crystallin gamma D like gene 43): implicated via orthology, IEA based on CRYGD (Hsa), Crygd (Mmu)
- crygdl.23 (crystallin gamma D like gene 23): implicated via orthology, IEA based on CRYGD (Hsa), Crygd (Mmu)
- cryga.4 (crystallin gamma a gene 4): implicated via orthology, IEA based on CRYGD (Hsa), Crygd (Mmu)
- crygdl.19 (crystallin gamma D like gene 19): implicated via orthology, IEA based on CRYGD (Hsa), Crygd (Mmu)
- crygdl.30 (crystallin gamma D like gene 30): implicated via orthology, IEA based on CRYGD (Hsa), Crygd (Mmu)
- crygdl.44 (crystallin gamma D like gene 44): implicated via orthology, IEA based on CRYGD (Hsa), Crygd (Mmu)
- crygdl.28 (crystallin gamma D like gene 28): implicated via orthology, IEA based on CRYGD (Hsa), Crygd (Mmu)
- cryga.3 (crystallin gamma a gene 3): implicated via orthology, IEA based on CRYGD (Hsa), Crygd (Mmu)
- cryga.7 (crystallin gamma a gene 7): implicated via orthology, IEA based on CRYGD (Hsa), Crygd (Mmu)
- cryga.2 (crystallin gamma a gene 2): implicated via orthology, IEA based on CRYGD (Hsa), Crygd (Mmu)
- crygdl.2 (crystallin gamma D like gene 2): implicated via orthology, IEA based on CRYGD (Hsa), Crygd (Mmu)
- crygdl.24 (crystallin gamma D like gene 24): implicated via orthology, IEA based on CRYGD (Hsa), Crygd (Mmu)
- LOC116412119 (gamma-crystallin-1-like): implicated via orthology, IEA based on CRYGD (Hsa), Crygd (Mmu)
- crygdl.7 (crystallin gamma D like gene 7): implicated via orthology, IEA based on CRYGD (Hsa), Crygd (Mmu)
- LOC116412112 (gamma-crystallin-1-like): implicated via orthology, IEA based on CRYGD (Hsa), Crygd (Mmu)
- crygdl.27 (crystallin gamma D like gene 27): implicated via orthology, IEA based on CRYGD (Hsa), Crygd (Mmu)
- cryga.6 (crystallin gamma a gene 6): implicated via orthology, IEA based on CRYGD (Hsa)
- crygdl.47 (crystallin gamma D like gene 47): implicated via orthology, IEA based on CRYGD (Hsa), Crygd (Mmu)
- crygdl.35 (crystallin gamma D like gene 35): implicated via orthology, IEA based on CRYGD (Hsa), Crygd (Mmu)
- crygdl.33 (crystallin gamma D like gene 33): implicated via orthology, IEA based on CRYGD (Hsa), Crygd (Mmu)
- crygdl.29 (crystallin gamma D like gene 29): implicated via orthology, IEA based on CRYGD (Hsa), Crygd (Mmu)
- crygdl.40 (crystallin gamma D like gene 40): implicated via orthology, IEA based on CRYGD (Hsa), Crygd (Mmu)
- crygdl.32 (crystallin gamma D like gene 32): implicated via orthology, IEA based on CRYGD (Hsa), Crygd (Mmu)
- LOC116406504 (gamma-crystallin-1-like): implicated via orthology, IEA based on CRYGD (Hsa), Crygd (Mmu)
- crygdl.5 (crystallin gamma D like gene 5): implicated via orthology, IEA based on CRYGD (Hsa), Crygd (Mmu)
- LOC116412008 (gamma-crystallin-1-like): implicated via orthology, IEA based on CRYGD (Hsa), Crygd (Mmu)
- crygdl.11 (crystallin gamma D like gene 11): implicated via orthology, IEA based on CRYGD (Hsa), Crygd (Mmu)
- cryga (crystallin gamma a gene 1): implicated via orthology, IEA based on CRYGD (Hsa), Crygd (Mmu)

Disease: cataract 4 multiple types
A cataract that has material basis in heterozygous mutation in the gamma-D-crystallin gene (CRYGD) on chromosome 2q33.
Identifier: DOID:0110234
Synonyms: CACA; cataract 4; cataract 4, multiple types, with or without microcornea; CCA3; congenital blue dot type cataract, 3; congenital cataract, cerulean type 3
Parent terms: is a autosomal dominant disease; is a cataract
